USO1 (Homo sapiens): relations recorded in curated interaction databases

USO1 interacts with ACTL6A (BioGRID) [PMID 26186194]; AKAP9 (IntAct/BioGRID) [PMID 25416956]; ALK (IntAct/BioGRID) [PMID 35384245]; ANKRD22 (BioGRID) [PMID 33961781]; ARF6 (IntAct) [PMID 17353931]; ATXN7L1 (BioGRID) [PMID 33961781]; B3GAT1 (BioGRID) [PMID 34079125]; BAP1 (BioGRID) [PMID 35446349]; BET1 (IntAct/BioGRID) [PMID 11927603, 29568061]; BET1L (HPRD) [PMID 11927603]; BIRC3 (BioGRID) [PMID 30948266]; BRCA1 (BioGRID) [PMID 26831064]; BYSL (BioGRID) [PMID 34133714]; C1orf94 (IntAct/BioGRID/HPRD) [PMID 16189514, 28514442, 33961781]; C9orf78 (BioGRID) [PMID 35241646]; CASP3 (BioGRID/HPRD) [PMID 12438416]; CASP8 (HPRD) [PMID 12438416]; CAV1 (BioGRID) [PMID 34079125]; CCDC168 (BioGRID) [PMID 22792062]; CCR1 (BioGRID) [PMID 33961781]; CDC5L (IntAct/BioGRID) [PMID 20467437]; CDH1 (BioGRID) [PMID 25468996]; CDKAL1 (BioGRID) [PMID 33961781]; CEACAM16 (BioGRID) [PMID 33961781]; CEP290 (IntAct/BioGRID) [PMID 26638075].
USO1 interacts with CEP63 (IntAct) [PMID 35709258]; CEP68 (BioGRID) [PMID 22792062]; CFTR (IntAct) [PMID 36012204]; CLTA (BioGRID) [PMID 34079125]; CLTC (IntAct/BioGRID) [PMID 26496610]; COMTD1 (BioGRID) [PMID 33961781]; COPE (BioGRID) [PMID 27684187]; COPS5 (BioGRID) [PMID 31950832]; CPNE5 (IntAct/BioGRID) [PMID 28514442, 33961781]; CSNK2B (HPRD) [PMID 9478999]; CTNNB1 (BioGRID) [PMID 27684187]; CTTN (BioGRID) [PMID 26344197]; CYP1A1 (IntAct/BioGRID) [PMID 26186194, 28514442]; DCTN1 (HPRD) [PMID 12401177]; DCTN2 (HPRD) [PMID 12401177]; DDX20 (IntAct/BioGRID) [PMID 28514442, 29395067, 33961781]; DLGAP2 (BioGRID) [PMID 33961781]; DNAJA1 (BioGRID) [PMID 26344197]; DNAJB6 (BioGRID) [PMID 33961781]; DUSP12 (IntAct/BioGRID) [PMID 25416956]; EBAG9 (BioGRID) [PMID 34079125]; EEA1 (HPRD) [PMID 10903204]; EFNB1 (BioGRID) [PMID 33961781]; EFNB2 (IntAct/BioGRID) [PMID 26186194, 28514442, 33961781]; EMC9 (BioGRID) [PMID 35271311].
USO1 interacts with EMD (BioGRID) [PMID 34079125]; EP300 (BioGRID) [PMID 33742100]; EPHA8 (IntAct/BioGRID) [PMID 35384245]; ERGIC2 (BioGRID) [PMID 34079125]; ERLIN1 (IntAct/BioGRID) [PMID 30021884]; ERP44 (IntAct) [PMID 17805346]; ESR2 (BioGRID) [PMID 29509190]; FAM184A (BioGRID) [PMID 22792062]; FGB (IntAct/BioGRID) [PMID 28514442]; FGFR1 (IntAct/BioGRID) [PMID 35384245]; FLT4 (IntAct/BioGRID) [PMID 35384245]; FOXO1 (BioGRID) [PMID 36964488]; FOXQ1 (IntAct/BioGRID) [PMID 25609649]; GABPB1 (IntAct/BioGRID/HPRD) [PMID 16189514]; GAK (IntAct/BioGRID/HPRD) [PMID 16189514]; GANAB (BioGRID) [PMID 35831314]; GBF1 (IntAct/BioGRID/HPRD) [PMID 12634853, 31519766]; GJA1 (BioGRID) [PMID 34079125]; GJD3 (BioGRID) [PMID 34079125]; GLIS2 (BioGRID) [PMID 33961781]; GOLGA2 (IntAct/BioGRID/HPRD) [PMID 9478999, 9628863, 9753325, 10931861, 22792062, 29568061 and 2 more]; GOLGB1 (BIND/BioGRID/HPRD) [PMID 10931861, 11927603, 15718469]; GORASP1 (BioGRID/HPRD) [PMID 9628863, 34079125]; GOSR1 (BioGRID/HPRD) [PMID 11927603]; GOSR2 (BioGRID/HPRD) [PMID 10903204, 11927603].
USO1 interacts with GPR17 (BioGRID) [PMID 33961781]; GRIPAP1 (BioGRID) [PMID 33961781]; GSK3A (BioGRID) [PMID 36779422]; GSK3B (BioGRID) [PMID 36779422]; GSTK1 (IntAct) [PMID 17353931]; GTSE1 (IntAct/BioGRID) [PMID 26496610]; HAPSTR1 (BioGRID) [PMID 35776542]; HDAC1 (BioGRID) [PMID 34709266]; HDLBP (BioGRID) [PMID 36244648]; HNF4A (BIND) [PMID 14988562]; HSP90B1 (BioGRID) [PMID 26344197]; HSPA1A (BioGRID) [PMID 32687490]; HSPA1B (BioGRID) [PMID 32687490]; HSPA7 (BioGRID) [PMID 32687490]; HSPA8 (BioGRID) [PMID 32687490]; HUWE1 (BioGRID) [PMID 25147182]; IKBKG (IntAct) [PMID 14743216]; KDM1A (BioGRID) [PMID 34709266]; KDM1B (BioGRID) [PMID 35831314]; KHDRBS1 (BioGRID) [PMID 26344197]; KLRG2 (BioGRID) [PMID 33961781]; LCK (BioGRID) [PMID 34079125]; LENG1 (BioGRID) [PMID 34133714]; LGALS9 (BioGRID) [PMID 31995728]; LMAN1 (IntAct) [PMID 17805346].
USO1 interacts with LMBR1L (BioGRID) [PMID 31073040]; LRRK2 (IntAct) [PMID 31046837]; MAP1LC3B (BioGRID) [PMID 31006538]; MAPK3 (BioGRID) [PMID 21147777]; MAPT (IntAct) [PMID 35063084]; MAX (BIND) [PMID 12808131]; MDM2 (BioGRID) [PMID 24798327]; MOB3C (BioGRID) [PMID 37536630]; MORF4L1 (BioGRID) [PMID 34133714]; MUSK (IntAct/BioGRID) [PMID 35384245]; MYC (BIND) [PMID 12808131]; NCOA2 (BioGRID) [PMID 16051665]; NSF (HPRD) [PMID 10903204]; NTNG1 (BioGRID) [PMID 33961781]; NTRK1 (BioGRID) [PMID 25921289]; NTRK3 (IntAct/BioGRID) [PMID 35384245]; NUP155 (BioGRID) [PMID 34079125]; NUP62 (BioGRID) [PMID 33961781]; PARP1 (BioGRID) [PMID 35013556]; PCNA (IntAct) [PMID 26030842]; PCNT (BioGRID) [PMID 34079125]; PDE4DIP (BioGRID) [PMID 22792062]; PDGFRB (IntAct/BioGRID) [PMID 35384245]; PDHA1 (IntAct/BioGRID) [PMID 29128334]; PDS5A (BioGRID) [PMID 31010829].
USO1 interacts with PDZD8 (BioGRID) [PMID 35271311]; PHF21A (BioGRID) [PMID 34709266]; PHYKPL (IntAct/BioGRID) [PMID 25416956]; PIH1D1 (BioGRID) [PMID 28515276]; PLCG1 (HPRD) [PMID 12507498]; PLCH1 (BioGRID) [PMID 35831314]; PLEKHA4 (BioGRID) [PMID 31091453]; POLE3 (BioGRID) [PMID 26344197]; POLR1B (BioGRID) [PMID 35831314]; PRICKLE4 (BioGRID) [PMID 33961781]; PRKACA (BioGRID) [PMID 22792062]; PRKAR2B (BioGRID) [PMID 22792062]; PRKD2 (BioGRID) [PMID 30652415]; PRKN (BioGRID) [PMID 35256949]; PRNP (IntAct/BioGRID) [PMID 29791485]; PRPF6 (BioGRID) [PMID 34133714]; PRTN3 (BioGRID) [PMID 33961781]; PTP4A3 (IntAct/BioGRID) [PMID 17353931]; RAB11A (BioGRID) [PMID 37232246]; RAB1A (IntAct/BioGRID/HPRD) [PMID 10903204, 22228731]; RAB6A (HPRD) [PMID 12401177]; RAB9A (BioGRID) [PMID 34079125]; RAF1 (BioGRID) [PMID 36244648]; RNF114 (IntAct/BioGRID) [PMID 26186194, 28514442]; RNF4 (BioGRID) [PMID 29180619].
USO1 interacts with RPL9 (BioGRID) [PMID 32296183]; RPL9P7 (BioGRID) [PMID 32296183]; RPL9P8 (BioGRID) [PMID 32296183]; RUFY1 (BioGRID) [PMID 36282215]; SAR1A (BioGRID) [PMID 35844135]; SAR1B (BioGRID) [PMID 35844135]; SCFD1 (BioGRID) [PMID 10903204, 11927603]; SCN2B (IntAct/BioGRID) [PMID 26186194, 28514442, 33961781]; SEC16A (IntAct/BioGRID) [PMID 22792062, 26496610]; SEC22A (BioGRID) [PMID 11927603]; SEMA4F (IntAct/BioGRID) [PMID 28514442, 33961781]; SETD9 (IntAct/BioGRID) [PMID 26186194, 28514442, 33961781]; SF1 (BioGRID) [PMID 34133714]; SLCO1B1 (IntAct/BioGRID) [PMID 28514442, 33961781]; SNRNP27 (IntAct/BioGRID) [PMID 28514442, 33961781]; SNW1 (BioGRID) [PMID 34133714]; STAG2 (BioGRID) [PMID 31010829]; STIP1 (BioGRID) [PMID 33239621]; STX5 (BioGRID/HPRD) [PMID 10903204, 11927603]; STX6 (BioGRID) [PMID 34079125]; STXBP1 (HPRD) [PMID 11927603]; SYT6 (BioGRID) [PMID 33961781]; TAF1 (BIND) [PMID 12808131]; TENT5C (BioGRID) [PMID 32963011]; TGOLN2 (IntAct/BioGRID) [PMID 29568061].
USO1 interacts with TIPARP (BioGRID) [PMID 35439318]; TMEM17 (IntAct/BioGRID) [PMID 26638075]; TP53 (BioGRID) [PMID 21147777]; TPST2 (BioGRID) [PMID 33961781]; TRAF3 (IntAct/BioGRID) [PMID 21903422, 22792062]; TRIM28 (BioGRID) [PMID 29955894]; TRIM31 (BioGRID) [PMID 34650049]; TRIM33 (BioGRID) [PMID 36261009]; TRIM37 (BioGRID) [PMID 33194618]; TRIM67 (BioGRID) [PMID 36215168]; TRIP11 (BioGRID) [PMID 22792062]; TSNAXIP1 (IntAct/BioGRID) [PMID 28514442]; TXNDC11 (IntAct/BioGRID) [PMID 26186194, 28514442, 33961781]; UBE2M (BioGRID) [PMID 28581483]; USP28 (BioGRID) [PMID 22939629]; UTP14A (BioGRID) [PMID 34133714]; VCL (BioGRID) [PMID 22939629]; VCP (BioGRID) [PMID 29540532]; VIRMA (BioGRID) [PMID 29507755]; WIF1 (BioGRID) [PMID 33961781]; XIAP (BioGRID) [PMID 22939629]; XPC (BioGRID) [PMID 35831314]; XPO7 (IntAct/BioGRID) [PMID 25416956, 32296183]; YKT6 (BioGRID/HPRD) [PMID 11927603]; YWHAQ (IntAct/BioGRID) [PMID 36931259].
USO1 interacts with ZFPL1 (BioGRID) [PMID 34079125]; ZNF488 (IntAct/BioGRID) [PMID 28514442, 33961781]; ZNF593 (BioGRID) [PMID 22939629]; ZRANB1 (BioGRID) [PMID 35944360].